Transcription factor: ZNF136 (zinc finger protein 136)
Species: Homo sapiens
Database: ChEA3 tissue library, innate immunity
Content: genes co-expressed with the factor in samples of this tissue

Co-expressed genes (300):
AC009961.5 EEF1DP1 ACSM3 ZBTB24 NRIP2 ZMYM1 ACSM1 CRYBA1 ZDHHC23 ADH1C RP13-1056D16.2 AL355480.1 RP11-156G14.6 RP11-737O24.3 PABPC1P12 PABPC1P6 CTD-3018O17.5 CTD-2350C19.5 RP11-1217F2.22 RP11-10F11.3 AC093166.2 OR4C9P PABPC1P9 CTC-352P4.1 RP11-201O14.1
ELK4 PABPC1P13 UBTFL5 IGHV3-20 RP11-822E23.6 OR1E1 AC002310.10 PSMD10P1 FAM27D1 CEACAMP3 PABPC1P8 CTD-2611O12.6 RP11-395P16.1 FAM218A HSPE1P27 RP11-241F15.1 FDPSP8 RBM11 CFAP100 RP11-93I21.2 AC233755.2 BCO1 PLIN1 SETP10 DSG1
UBTFL1 CFL1P5 ZSCAN12 RPL23AP75 RP11-314N13.10 COA1 IGKV3-11 IGHJ4 RP11-161H23.8 MTND5P19 GLYATL1P2 KB-1027C11.4 PCNAP3 XXBAC-B33L19.15 RP11-674I16.2 PSMC1P5 NRAP MTND5P9 C12orf42 LRRC37A11P PGBD1 ARL9 TLL2 RP11-61D1.3 LLNLR-285B5.1
DMRT1 TBC1D29P OAZ3 RP11-648O15.1 ENPP7P8 TRIM61 GLRA1 ZNF599 IGKJ3 RPS3AP44 IGKV3D-11 TTC21A CCDC32 RPL39P36 ZNF566 IGKJ5 AL132640.1 AC004381.8 RP11-159F24.2 ADAMTS6 RP1 RNPS1P1 DDX6P2 RPSAP76 CTD-2616J11.11
ACTL11P ZNF33B RPL9P3 PABPC1L2A ARHGAP42P5 C4BPA CDAN1 DIPK2B IGHV3-43 CTD-2207O23.12 KASH5 MARK2P4 AC011330.5 IGKJ4 CACNA1I DUX4L45 WNT7B STX16-NPEPL1 SLC7A13 RPL18AP15 RP11-15B24.5 ABCB1 STIM1 S1PR1 ZNF408
TENT5C BBIP1 MDH1B IGHEP2 ARID2 OR7A17 CRIPTO RP11-278C7.1 SMIM10 CTA-313A17.2 CHMP1B2P ERCC5 RP11-371E8.4 BUD13 FOXI3 HSD11B1L IGKJ2 CLDND2 FBXO5 OFCC1 FBXO7 ZFX TBC1D3B GALNTL5 PLA2G4D
GTF2H2C_2 ALG1L1P DUX4L31 CCDC38 ZNF626 CTD-2192J16.17 HMGB1P3 GLYATL1 RGN CNGA1 RP11-16E23.4 GRAPL GLRA3 C8orf44 ELF3 TFAP2E FAM86C1P SUGP1 CD160 LIPE AL353662.1 MTND5P35 RPUSD4 RP11-104G3.2 NUP54
RMDN1 ZNF862 SUCLG2P4 RP11-646I6.3 KIAA0825 AP4M1 CEACAM5 RBM15 ST3GAL3 RPP40 IGKJ1 RIPPLY3 TBC1D26 AC136289.1 HEATR4 RPS2P45 RP11-34P1.1 GEMIN8 AGGF1P8 DYDC1 SLC35A2 MYPN GALNT15 RP11-492D6.3 RP11-386I23.1
EVA1C SCTR SYNE2 AC009060.2 GS1-124K5.2 BRD9 NTRK1 LDHAL6A AC016712.1 SGO1 CATSPER2P1 ZYG11A TM9SF1 SHQ1 IGHM FER1L5 AC026248.1 MAGEA10 NOX4 HMGB1P39 HNF4A LYRM2 TGIF2 EZR RP11-452D2.2
ICA1L JAK3 ANGPT2 LBX2 DDX59 SHISAL2A CFL1P2 SPATA31C1 TMEM167B MTCO3P21 GJB7 VPS4B RP11-163E9.1 RNLS RPSAP36 RP11-729L2.2 PAEP CRYZL1 FGD3 PXMP2 ENPP6 CCDC198 RP11-551L14.4 URGCP TMEM268
PLEKHG7 NEK10 NOL9 SIAH3 PAX5 DAQB-143M3.10 PPT2 PROX2 RP13-130D24.1 FXYD3 PIP4K2C RP11-9J18.1 SYPL1 PPP2CA AC129492.1 BX004987.1 ATP1A4 PACRGL FAM27E3 LAX1 SFR1 NAPSA EGFEM1P PTCD3 ANKHD1
CRADD CTCFL RTKN2 PLEKHS1 IGKV3OR2-268 FAM9B SULT1E1 SLC38A1 ERN2 RBL2 PSMF1 SCLT1 DYNC1I1 ZNF341 SYNE4 HCG27 CH17-472G23.2 AMER3 SYDE2 SLC6A14 TAMM41 CHP2 RPS6P20 ANKAR STK17A
